# AURKC (aurora kinase C)

Organism: Homo sapiens
Source: KEA3, PhosphoSitePlus 2021 library
Content: substrates from PhosphoSitePlus

Substrates (5):
- BIRC5 (baculoviral IAP repeat containing 5)
- H3C1 (H3 clustered histone 1)
- INCENP (inner centromere protein)
- NFKBIA (NFKB inhibitor alpha)
- TACC1 (transforming acidic coiled-coil containing protein 1)
